cellular response to heparin (GO:0071504)
Mus musculus, miEAA, GO Annotations indirect mature

microRNAs (21):
mmu-miR-466i-5p, mmu-miR-9-5p, mmu-miR-3076-5p, mmu-miR-145a-5p, mmu-miR-124-5p, mmu-miR-712-5p, mmu-miR-181a-5p, mmu-miR-335-3p, mmu-miR-7578, mmu-miR-124-3p, mmu-miR-3473c, mmu-miR-466k, mmu-miR-202-3p, mmu-miR-466l-5p, mmu-miR-466d-5p, mmu-miR-669b-5p, mmu-miR-26a-5p, mmu-miR-202-5p, mmu-miR-493-3p, mmu-miR-343, mmu-miR-7b-5p
